# cysteinyl-tRNA aminoacylation

Organism: Caenorhabditis elegans
Source: Gene Ontology annotations
Aspect: biological process
Evidence codes: IEA electronic annotation

The process of coupling L-cysteine to cysteinyl-tRNA, catalyzed by cysteinyl-tRNA synthetase. A cysteinyl-tRNA synthetase is a class-I synthetase. The activated amino acid is transferred to the 2'-OH group of a cysteine-accepting tRNA. The 2'-O-aminoacyl-tRNA will ultimately migrate to the 3' position via transesterification.

Genes annotated directly (1):
- cars-1 (Cysteine--tRNA ligase, cytoplasmic): involved in, IEA

Identifier: GO:0006423
Parent terms: is a tRNA aminoacylation for protein translation
